microRNA set: myosin I binding (GO:0017024)
Species: Homo sapiens
Database: miEAA, GO Annotations indirect mature

microRNAs (39):
hsa-miR-1225-3p, hsa-miR-1233-3p, hsa-miR-124-3p, hsa-miR-1251-3p, hsa-miR-1304-5p, hsa-miR-17-3p, hsa-miR-1915-3p, hsa-miR-193b-5p, hsa-miR-2276-5p, hsa-miR-2467-5p, hsa-miR-3135b, hsa-miR-3188, hsa-miR-3652, hsa-miR-3922-5p, hsa-miR-3975, hsa-miR-4430, hsa-miR-4469, hsa-miR-450b-5p, hsa-miR-4753-5p, hsa-miR-485-5p, hsa-miR-518a-5p, hsa-miR-527, hsa-miR-548aw, hsa-miR-561-5p, hsa-miR-642a-5p,
hsa-miR-6499-3p, hsa-miR-6515-3p, hsa-miR-6749-3p, hsa-miR-676-5p, hsa-miR-6764-5p, hsa-miR-6765-5p, hsa-miR-6807-5p, hsa-miR-6884-5p, hsa-miR-6892-3p, hsa-miR-6894-5p, hsa-miR-7154-3p, hsa-miR-765, hsa-miR-766-5p, hsa-miR-877-3p
